X-linked Opitz G/BBB syndrome
Homo sapiens, GenCC gene-disease validity submissions

Identifier: MONDO:0010222

Genes (1):
- MID1 (midline 1): definitive (x-linked, Ambry Genetics); definitive (x-linked, ClinGen) PMID:11030761 PMID:12833403; strong (x-linked, Labcorp Genetics (formerly Invitae)) PMID:11030761 PMID:15121778; definitive (x-linked, G2P) PMID:12545276 PMID:15558842; 1 more
